# troponin C binding

Organism: Macaca mulatta
Source: Gene Ontology annotations
Aspect: molecular function
Evidence codes: IBA biological aspect of ancestor; IEA electronic annotation

Binding to troponin C, the calcium-binding subunit of the troponin complex.

Genes annotated directly (4):
- TNNI1 (troponin I1, slow skeletal type): enables, IBA
- TNNI2 (troponin I2, fast skeletal type): enables, IBA
- TNNT2 (troponin T2, cardiac type): enables, IBA; IEA
- TNNT3 (troponin T3, fast skeletal type): enables, IBA; IEA

Identifier: GO:0030172
Parent terms: is a cytoskeletal protein binding
